Organism: Homo sapiens
Source: Enrichr library Rummagene transcription factors
Set type: gene sets mined from supplementary tables of open-access papers
Resource: https://rummagene.com/

Genes (58):
- PPIP5K1 (diphosphoinositol pentakisphosphate kinase 1)
- CUL4A (cullin 4A)
- GNPNAT1 (glucosamine-phosphate N-acetyltransferase 1)
- UNKL (unk like zinc finger)
- GSKIP (GSK3B interacting protein)
- SIN3A (SIN3 transcription regulator family member A)
- FOXN3 (forkhead box N3)
- NEDD4 (NEDD4 E3 ubiquitin protein ligase)
- ZNF280D (zinc finger protein 280D)
- BTBD7 (BTB domain containing 7)
- EHD4 (EH domain containing 4)
- COL4A2 (collagen type IV alpha 2 chain)
- RORA (RAR related orphan receptor A)
- DNAJA4 (DnaJ heat shock protein family (Hsp40) member A4)
- DNAJC3 (DnaJ heat shock protein family (Hsp40) member C3)
- KCNH5 (potassium voltage-gated channel subfamily H member 5)
- FOXG1 (forkhead box G1)
- ARF6 (ARF GTPase 6)
- LAMP1 (lysosome associated membrane protein 1)
- RNF111 (ring finger protein 111)
- NEK9 (NIMA related kinase 9)
- ATP11A (ATPase phospholipid transporting 11A)
- PSEN1 (presenilin 1)
- FBXO33 (F-box protein 33)
- EGLN3 (egl-9 family hypoxia inducible factor 3)
- ADAM10 (ADAM metallopeptidase domain 10)
- PPM1A (protein phosphatase, Mg2+/Mn2+ dependent 1A)
- ANXA2 (annexin A2)
- FURIN (furin, paired basic amino acid cleaving enzyme)
- AJUBA (ajuba LIM protein)
- TLNRD1 (talin rod domain containing 1)
- ADCY9 (adenylate cyclase 9)
- SEMA6D (semaphorin 6D)
- SNAP23 (synaptosome associated protein 23)
- ZSCAN2 (zinc finger and SCAN domain containing 2)
- RCOR1 (REST corepressor 1)
- ATG14 (autophagy related 14)
- FRMD6 (FERM domain containing 6)
- SPTSSA (serine palmitoyltransferase small subunit A)
- RAP2A (RAP2A, member of RAS oncogene family)
- ARID3B (AT-rich interaction domain 3B)
- HMG20A (high mobility group 20A)
- SIX4 (SIX homeobox 4)
- FBXL16 (F-box and leucine rich repeat protein 16)
- UBR1 (ubiquitin protein ligase E3 component n-recognin 1)
- FBN1 (fibrillin 1)
- DYNC1LI2 (dynein cytoplasmic 1 light intermediate chain 2)
- NAGPA (N-acetylglucosamine-1-phosphodiester alpha-N-acetylglucosaminidase)
- IPO4 (importin 4)
- CHSY1 (chondroitin sulfate synthase 1)
- PAK6 (p21 (RAC1) activated kinase 6)
- PCNX1 (pecanex 1)
- ANXA2P2 (annexin A2 pseudogene 2)
- TRPM7 (transient receptor potential cation channel subfamily M member 7)
- NID2 (nidogen 2)
- ONECUT1 (one cut homeobox 1)
- BUB1B-PAK6 (BUB1B-PAK6 readthrough)
- ADPGK (ADP dependent glucokinase)

Set: PMC9013323-13577 2022 685 MOESM7 ESM.docx-2-KLF5 KLF5
Study: PMC9013323
